# TMPO

Organism: Homo sapiens
Source: Harmonizome dataset Pathway Commons Protein-Protein Interactions
Set type: interacting protein
Association: protein-protein associations from low-throughput or high-throughput protein-protein interaction data
Measurement: association by data aggregation

thymopoietin. The protein encoded by this gene resides in the nucleus and may play a role in the assembly of the nuclear lamina, and thus help maintain the structural organization of the nuclear envelope. It may function as a receptor for the attachment of lamin filaments to the inner nuclear membrane. Mutations in this gene are associated with dilated cardiomyopathy. Alternatively spliced transcript variants encoding different isoforms have been noted for this gene. [provided by RefSeq, May 2010] (NCBI Entrez Gene Database, 7112)

Genes (2072):
CRKL NACA ILKAP NR2F6 TLN2 ALDH1B1 PML CDC20 ARHGAP1 HSP90AA4P PPP6C RAB7A TRIM33 SUGT1 ATP5F1C BACH2 PPP2CB DNM1L CDC5L MYO1F TPP1 SET MMS19 DTYMK FAF1
ANKRD17 EIF3L RAB11B MAX HSPD1 PES1 SEC61A1 BAG6 ITGB2 UBE2NL GCDH TCERG1 ADRM1 AGR2 PYCR1 EXOSC10 IER3IP1 RAE1 AASS KRT81 RBFOX2 COPS2 AGFG1 SUMO2 HDAC3
ANXA11 GPS2 EFHD2 POLR1G PGAM1 CD2AP DCTN2 KRT6A CAPG PRPF6 RAD21 TRAFD1 RUVBL2 XPO6 RSU1 GNE MYL12A RPL36 IQGAP3 TOP2A HOXC9 VPS33A GNAI3 HADHA CDK2
EIF4A3 MED27 DHX8 ETV6 MED6 PABPC4 TOX4 RXRB TTC27 FYN AFDN IKBKG ACTR3 LRRC40 MZT2B STIP1 SERPINB1 PPA2 ELF2 ACACA MX1 DNM3 ASPH H3-4 ABCB7
HBG2 NRDC RPS7 SRSF9 RTRAF CCT6A HNRNPF PRPF19 RPS14 LARP4 UCHL5 ADK GATAD2A HK2 AP3B1 ZWILCH TIMM23 QKI MRTO4 PICALM PPP1R12A VRK2 CAPZA2 RAN ANAPC7
SEC16A MED30 SLC25A21 RHBDD2 HBG1 ZRANB2 ASAH1 HACD3 ACIN1 ATG7 FMNL1 BSN DLST CDC42 CNBP H2AC13 ILF2 CARD9 POLDIP2 RING1 SURF4 RBM4 ATP2B2 SAR1B LIMS1
MVP MTREX SRSF11 MED31 LRRC47 LMO7 CUL4A DPF2 CSN2 MRPS18C AP2M1 PRPF31 GNA13 TPM4 MED17 RNPC3 DDX31 CLPX NUP214 SRP14 HNRNPUL2 HDAC6 PPID RPS19BP1 TUBA3C
YES1 DNAAF5 DGKG CYFIP1 MRPL19 RFC5 WDR5 PGRMC1 MED10 SHOC2 RPL32 HBA2 GART IDH3G RAB8B LEO1 CSK SSR1 CNOT1 PRP4K NOL8 FAM120A HDLBP CCDC85C CUL5
SMARCD1 SH3BP1 IPO9 TXN ZNF768 PPP2CA TFRC SFXN3 RPS16 HMGA1 FLNC GPA33 STAU1 HPSE COPZ1 PDCD7 IQGAP1 NUP153 SSBP1 DDX52 TCOF1 GSPT1 H2BC13 SENP3 STRN3
GFPT2 STAT2 SRSF2 SCYL1 YTHDF2 OGDH POLR1C LIG3 DOCK8 PTBP1 RPA2 KARS1 THOC1 RAB23 MAP2K4 GDI2 POLR2E ESYT1 MRPS14 GTF2B CD81 SNX12 SND1 DGKH AP3B2
LRWD1 RNF130 DNAJA4 SEC63 EMD CLGN KRT10 MCCC1 BMS1 CHD1L SLC1A5 UMPS LENG9 USP10 NUFIP2 YKT6 U2SURP RPS6KA3 EXOSC4 POTEKP MYH14 PARVA SUN2 SOX15 IGF2BP1
P3H1 CIRBP EXOC5 VSNL1 MRPS2 UBN1 SEC24B ARFGEF2 PRDX2 ABL1 PPP4C SF3A2 HOXA9 UBQLN1 PPT1 SREK1 HYOU1 ARID1A TALDO1 FIG4 FBL RCC1 SRPRB SART1 DDB1
AHCY ASS1 RPN2 KRT31 RALY TIMM13 PELO DDX19B PUM2 RBM14 MDM2 IFI16 LONP1 VPS51 TRRAP ZYX CDK19 CDCA4 DAP3 HTATSF1 MAIP1 GLRX3 ALB ATP6V1A GTF3C4
MRPS22 SERPINH1 ERGIC3 PPP2R5E SYNE1 DDOST ZW10 RBM25 EHD4 STXBP2 RAB5B TUBGCP4 POLR2A AP2S1 SSUH2 ORC3 CELF2 PABPN1 LYPLAL1 ALG1 HNRNPA1 ARCN1 LRRC8C TSG101 HNRNPK
HSPA7 FBXO6 LRP11 PIK3R4 SHROOM3 POGZ SMARCC2 NCK1 ATP6V1B2 PIK3C2A SAG POLD1 PNN HSPA4 COG4 AARS1 PSMC6 BOLA2 BUB3 BRD8 MYC TUBB8 USP48 WIZ VARS1
PCCA ZCCHC8 PWP2 BRIX1 CDK12 DNAJA1 COL17A1 MYO5C PRPS2 GULP1 WASHC5 PPIL1 ATP5PO EIF2B4 RGS3 EIF4ENIF1 HNRNPAB CPNE1 LMNB1 ATP5F1B ROCK2 SSR3 POLR2C KPNA4 DNAJB11
INTS3 MELK ENO1 MICOS13 DBR1 ACTC1 TBL1XR1 H1-4 TP53 GTF3C3 FYCO1 CSDE1 CMSS1 S100A8 PSMA3 RPL6 PSMD7 STAT1 ARPC3 RAB11FIP5 LDHB NF1 VPS33B EP400 NOLC1
RAVER1 CCT5 RBBP5 PLEK2 NOC4L BRD2 AP2B1 RNF17 CHERP ACTN1 KIF2C H1-10 PSMC3 CHI3L1 RAC2 NUP107 CAPNS1 DDX50 TTN DHRS2 ATRX SRP68 RANBP2 KPNB1 BRD4
PPP1CC TAF12 CAT CLINT1 TUBB2A MYO1B EIF3I KRT85 GNAO1 DNM2 RIOK1 MYBBP1A KPNA2 DSP NUP133 NAA38 PSMD6 MED14 COPG1 HAT1 HNRNPD RARS2 VAC14 BUB1 ZNF638
LRRK2 ARAP1 EPPK1 C8orf33 PFKP RB1 LSM12 MED16 AP3S1 ACAT1 TUBA3E PPIA SRPRA POLE EXOC7 ATP6V1H H2BC17 ACTL6A SUPT16H NCOR1 RFC2 WAPL RCBTB1 CORO1C ILK
PRPF3 ACTBL2 CDK7 VPS36 POLR2I GTF3C2 XRCC5 PKN2 TAOK1 CPSF6 CHTF18 EXOSC5 CCT3 RPL15 SLC16A1 ARHGEF11 INTS1 PTER RPA1 ALDH1L2 MCM7 GATAD2B IGF2R PRKD1 TMEM109
PFKL TUBB2B ARHGEF12 LIMA1 PPM1A RPL7 NCSTN DYNC1H1 RER1 XPO4 KTN1 SMARCE1 ETF1 WDR11 EXOC4 DHCR7 STK38 POLR2H KIFBP RPS6KA4 COPS4 RPL18 CPSF2 TMOD3 TUBB
DNAJC7 EIF2AK4 CHAF1A RPP30 KLF16 KRT78 KIDINS220 SPTLC1 PSMD13 GFM1 SLC2A1 BZW1 UBE2M RPS6 DOCK5 MSH6 GSN MED22 CCDC59 MBNL1 KCTD3 ARF3 HSPA6 GRK2 IDH1
ZMPSTE24 ESYT2 HSP90B1 APLP1 COPB2 MDH2 KIF21A HIGD1A CYCS MDN1 TRMT1L MCM5 CANX RPL13A PRMT1 RNF2 OAT PPP2R1A RPL26 VAMP8 IFIH1 GOLGA7 TERF2 MED13L TTLL12
MEMO1 SNW1 RAP2B EIF2S1 BLVRB PRKDC MTDH GSTK1 TARS1 RPL34 GOLGB1 YWHAG HARS1 GNB1L ARF1 DES NDUFA5 NACA4P RPAP2 KRT32 AFG2A CCT8 SNAPC4 ARHGEF1 TOMM70
SDHA MAP1B POLR2D CKAP4 SDCBP FLNA ALDH2 RAC3 PFN1 EIF4E ARFIP1 COG1 FHOD1 TUBB1 EXOC1 EEF1E1 VTA1 SGTA BID MED20 HSPBP1 U2AF1 KRT5 MAPK8 SMARCA5
PSMB5 PSMD3 RBBP6 GRB2 ERCC1 SRSF4 HNRNPU COL1A1 HIKESHI HCFC2 ATL3 MED12L CPNE8 SERPINB8 RPL5 MAGEE2 PLK1 UBE2N JUP CBL AGPAT5 PCGF2 CAPZB EIF3E STAT5B
H3-3A ABCF3 NR2C2 CNOT10 SLC25A10 CAMSAP3 RACK1 CDKN2AIP LUC7L2 DYNC1I2 ITGA4 COPS5 CLPP CRYBG1 MAP2K3 MBD3 PRDX6 COPS8 LSM3 RBM19 ACP1 TANC2 STT3A RPL12 PRKCB
SF3B1 R3HCC1 CCN1 SAFB PLOD1 EIF5B SIN3A LAP3 MRPS31 STOM H1-1 PTGES3 PYGB HIC2 GNAI2 FXR1 CENPF CDC23 SNX3 KHDRBS1 EIF3G MROH1 AFF4 HSPA12A NUDC
MYOCD CNOT11 MSH2 VASP SCO2 PTCH2 POLR1E SRP72 EIF2S2 KRT2 MAPKAP1 MAP4 CHD7 RNF185 CARD10 TOMM34 PCMT1 NAA15 IPO13 THOC2 BABAM1 CHLSN SRP9 EXOC3 DNAJC13
ARHGAP17 GRK3 TSLIG3B CYB5R3 EIF4G2 DRG1 ALYREF CSNK2A1 KNL1 RBBP4 CCT4 UBE2S ETFA HSD17B12 BCR RFC4 FDFT1 SLC25A6 MAPK1 ATP5F1A AP1G1 PSMB4 MLF2 ALDOA FBXW7
PSMA7 EEF1B2 PPP1CA CUL3 ARF5 ABCF1 LTN1 NAT10 GTSE1 SRSF7 CCNC HBS1L CDK4 PSMC5 MYO18A CEPT1 PFKFB3 PCF11 ACSS2 KRT1 PIP4K2C CES2 MRPS9 RPA3 RPSA
ELMO2 EZR SPIN3 EIF3M CHD3 MCM3 DDX39B RPS23 H2BC12 MYL6B INPPL1 HBZ GAPDH G6PD ATP2B3 DNMT1 HOXC8 PSMD9 HSPA1L ATP5ME RBM42 CEP55 ARHGDIB WEE1 GRWD1
APRT SEC31B CYFIP2 OSBP RPS19 G3BP1 CHMP4B SPIN1 ACTA1 SFPQ MAD2L1 UBR4 DDX46 NSUN2 XPO7 EPS8L2 DHX9 PRPF4 TMLHE RRM1 EEF1A2 MRPL11 PC RPS8 FNTB
CDC16 MTA3 ELOC GTPBP10 ROCK1 KPNA1 ARRB2 TUBA1C TOMM22 SYMPK INA ACTB MRPS35 VCAM1 CUL4B RAB11A RFC3 NUP155 BCL7C MARS1 SCAF8 ARPC4 NOP58 DDX56 FOXK1
PPP2R1B KIF26A RBM26 DCD MAT2A LASP1 SMC3 SRPK2 RECQL5 ARHGAP4 CCNT1 INTS6 RPL17 ATP2B1 CBR1 MSANTD4 PPM1D EED POLR2G KCTD12 CAMK2D VAPA PSMA5 RPS28 ATP4A
GTPBP1 TRIM28 RTCB FUS PTPN23 SRPK1 CBS CAPN2 RANBP9 TMEM214 RPL21 ACACB TRIM29 TRMT112 TPX2 DIS3 ZBTB7C HNRNPH3 SNRPF RPS6KA1 EPB41L2 NUP210 INTS15 KRT16 EIF2D
DDX20 SERTAD4 XPO1 RBM3 SEC23A PTBP3 AIMP2 TIMMDC1 ITGB1 PRDX1 CACYBP HSP90AA2P TUBGCP2 PPM1B GFPT1 EFTUD2 CDC27 EXOSC2 COPB1 APOE LRP4 SLC25A13 GIPC1 DHCR24 TBC1D15
PRDX4 AP1B1 EIF4B SIK2 RNH1 YWHAZ ATXN2L DDX23 LETM1 CCT2 IPO7 SLC25A19 MTHFD1 RAP1B NUSAP1 VCL MRE11 SYNCRIP MRPS7 WDR33 ACTR1A ANXA2 MED29 PTBP2 H3C2
LMAN2 MED7 NFKB2 TPM3 M6PR S100A7 QARS ATP1A4 IPO8 STUB1 UBB GDI1 DYNC1LI1 DMAP1 SF3A3 RCN2 PDE4D PSMC2 UBA52 PTPN14 CTSD RAD18 EEF1A1 ATP2A3 HIP1
RBM7 JUN LSM2 DNALI1 PMVK PRKACB RPS20 RPL7A INTS8 PDCD6IP UCK2 SRP19 CAP1 ERP44 CDIPT SNUPN IKBKB BABAM2 PABPC1 SACK1D MRPS27 MYH11 PHF5A HSD17B4 SERPINE1
PUM1 PKP3 LZTR1 PTPN11 HADHB DARS1 FBXW8 PRPF40A MED12 ALAD AP2A1 RPS15A TIMM50 H1-2 PLCD3 HOXB9 HAX1 CNOT12 HDAC11 SF3B5 NDUFA2 SMARCA2 USP7 DECR1 CHD8
PSIP1 ECPAS COPS7B ANLN MCCC2 MTA2 S100A10 RPS26 PLA1A EXOC2 NUP93 SLC25A5 ANAPC10 HIP1R MED21 MAPK3 MED4 PLAA NUF2 TUBB3 THRAP3 SDF4 SGO2 PPP2R5C RAD50
RANGAP1 ASNS BRD7 HNRNPA3 ASF1A NCKAP1 ARR3 TFCP2 G3BP2 DNAJB6 PARP4 S100A9 AKAP8 NELFB PFDN2 RPS6KA2 RFX1 RUVBL1 NOMO1 PUF60 TCP1 POLRMT ATXN10 OSGEP UBE3C
LAGE3 ZC3HAV1 UBAP2L MSX1 C1QBP SLC3A2 RPL18A IDH2 CASP3 PPIG CARS1 CDC73 NOP2 ATAD3A TPR NUP205 ERCC6L HDGF DYNC1LI2 POLR2B TUFM ACSM3 OLA1 TUBG1 UBL4A
APBB1IP RPS3 SMC4 ST13P4 DICER1 HCFC1 NR2F2 IPO4 SMCHD1 DBN1 API5 ACOT8 CLTCL1 MYO9B MRPS23 STARD10 MED11 PIN1 TAGLN2 NAP1L1 PSMD12 TRIM21 NCKAP1L USP24 ERCC3
DGKE TRIP13 DIAPH1 DNAJB1 TUBA1B LRPPRC FKBP4 MED15 RBM45 ZNF326 P4HA1 FIP1L1 KIF5B NCOR2 HELLS DDX19A DKC1 MED9 ELP1 WRN BUB1B RPL23 GEMIN6 PSMB6 STXBP5
SMARCA4 RAB1A POLR2F RPL30 AURKA AQR PSMB2 KTI12 RPL31 KLC4 CSNK2B ABCE1 HSPE1 PLRG1 XRCC4 NQO1 H1-3 GSDME PDXK ENAH MYO1C CLN3 PWP1 PSMD11 SDHB
CPSF1 NFIC GMPS SCAMP3 RNF32-DT FKBP8 KIF2A SLC1A3 BSG SQOR MCM6 HNRNPA2B1 EWSR1 RRP1B VDAC2 ESD EIF3H NASP XRCC6 HDAC9 FYTTD1 RPL28 TF NUMA1 DIDO1
MTA1 CLN6 TNPO1 XRN2 NELFCD HP1BP3 SLC25A3 RPL3 CHUK SKA2 KNTC1 TARS2 TFAM MARCKS YTHDC2 MPRIP PSMC4 KDELR2 SCFD2 RBM17 MED19 WDR48 ARHGEF2 COPE MAGED2
ERAL1 SQSTM1 EXOSC6 ARHGAP21 CDK8 CLTA GALK1 SMARCB1 SDF2L1 FLOT1 MYO6 IMMT TUBA4A COPG2 CDK13 PDIA3 SERPINB6 VAT1 RPS6KB2 NOP53 COG6 SEC22B PSMA6 PAK4 CDK3
LMNA RPS24 KIF4A PTCD3 RPS27 CPNE3 YBX3 EPS15 ANXA1 SPTBN1 ASH2L RFX5 GNAT3 CTSH TSR1 ACTN4 RFC1 IGHG1 SNRNP40 INTS13 ITGA5 MPP2 AIMP1 BANF1 GNB3
YY1 LDLRAP1 TRIP11 HSP90AA1 RPS13 HSP90AB2P STK38L C11orf58 LGALS4 SNRPB2 ATR RPS5 TAB1 MATR3 COASY NSF RACGAP1 VDAC1 YEATS4 RIF1 SUPV3L1 CKAP5 CPA1 BACH1 DAZAP1
RPS18 ITSN2 UQCRC2 OGT SRP54 TECR MAD1L1 FOXK2 SETX PPIB PPP2R2B HLTF HASPIN PSMD4 AKR7A2 LGALS1 NIBAN1 MKI67 CCNB1 SNAP29 MYH9 ANPEP LANCL1 HSPH1 RPL10A
NCAPG UBL5 RPL11 UBA7 EIF3A SRSF3 ZBTB9 RPS10 SMC2 MAZ TMED10 MACF1 RPS25 GTPBP4 RPL38 PHKA2 ANKHD1 PSMD2 IRS4 BAG2 UBR5 VRK1 MLKL IGF2BP2 RPL10
MYL6 RPL14 EEF2 KIF11 ACTN3 SF3B3 SGPL1 RPS21 MED8 STON2 LARS1 CUL2 TUBA1A S100A11 RBBP7 ORC2 GTF3C1 NDUFS3 RANBP1 ANAPC2 DHX16 MCM4 RBM39 ZC3HC1 SNRNP200
BCLAF1 DNAJA3 RPLP2 HMGB1 MED28 ITPK1 AGK LRRC59 ERH FANCD2 LDHA PSME3 SNRPD3 ACO2 MORF4L1 RPL27A NOA1 FSCN1 CAVIN1 SAFB2 WDR41 DPYSL2 WDR6 PRKAG1 PCBP1
DDX42 EEF1D KRT19 NSUN5 PELP1 MAP7D2 TUBAL3 MRPS18B SPEN KIF27 HSPA4L FASN CORO7 GEMIN4 GNL3 ELMO1 SF3B2 CCAR1 OSBPL8 PSMB3 EDC4 ACTR2 GLMN ARL8B YWHAQ
ATP1A1 RPS2 NUCLEOLIN AK2 TTC39B TIA1 RPL23A SNRPD1 BET1 PARVB SF1 ELAVL1 HACL2 EIF3F SHMT2 SRRM1 INTS10 TUBB4B ACLY CYRIA GSTP1 ATAD3C MGME1 TAF9 NEDD4
DIAPH3 GTF2I DEPDC7 SLC25A33 PIK3R2 GTF3C5 MYH10 EBNA1BP2 SFI1 LPCAT2 PLA2G4A CLASP1 CDC37 SEPTIN7 CTNNB1 USO1 UBE2O FUBP3 POLDIP3 PFKFB2 RBMX SRRM2 SMARCC1 STAT3 LPCAT1
CHD4 FARSB KRT6B UBR2 NIBAN2 CYRIB RNPS1 RBM10 VCP HSPA8 EEFSEC CLTB RPN1 FANCI HMMR DDX1 ATP1A2 DDX47 MAP3K1 SCRIB PTGES2 PAXIP1 CAPRIN1 ZNF121 TOP1
DNAJA2 PFKM EIF3K PBRM1 POLR2J STAG2 PAK5 YWHAB KIF3A DDX21 VPS35 ATM TRIP12 PPP1R10 SCCPDH PPFIA1 DHX15 BTAF1 AIFM1 PSMD1 KRT9 HBE1 USP15 TP53BP1 MAP2K2
MOB1A KANSL1 POLR3D GNA12 AHNAK NACC1 PDLIM7 NDUFA8 PABPC3 MYL12B SEC31A U2AF2 ANAPC1 EIF4G3 COPS6 SARS1 PNP SCAP IST1 LMNB2 SDC3 WRNIP1 STAG1 NUP50 IPO5
GRPEL1 HUWE1 TTK SLC25A22 PDHB STK24 PRSS1 IARS1 STAB1 MED18 ECT2 SLC7A5 CLIC1 AP2A2 ATAD1 DDX18 SUCLG1 NPM1 PCNA HNRNPR CSE1L CFL1 MINPP1 PDIA6 SEC61B
GLUD1 ATP2B4 APEH UPF2 UNC45A CHEK1 GTF3C6 AHCTF1 EPRS1 RPRD1A TAF15 RPL4 USP39 CAD ELL2 ARHGAP32 PPP2R2A MED25 TKFC NADSYN1 TDRD5 PCNT METTL13 CLTC RAB1B
RPS9 PSMA2 PRC1 FERMT3 RPL29 RPS29 SUMO3 HSD17B10 ESS2 SKA1 EHD1 LAS1L RPS27L MORF4L2 CSTF3 GNAS EEF1G FAF2 GANAB AP3D1 GNAL NOP56 LUC7L3 HEATR1 AURKB
FEN1 SUB1 TIMM44 SLC25A12 ILF3 HNRNPA0 RPS4X LRP1B MRPL12 TWF1 EXOSC3 RBM15 TFG COA5 SNU13 PSTPIP2 CUL1 HNRNPH1 EHHADH FUBP1 SSR4 SRSF6 NOP10 PLS3 HSPA5
RAF1 NAPA PSMC1 CTPS1 MLH1 SHC1 NDC80 LENG1 SNRNP35 PSMB1 WDR18 PHB2 SMURF1 MARK2 CPSF3 CDC42EP1 PNPLA6 HSP90AB1 KRT14 PRR4 KIF5C OIP5 RECQL4 SRI H2AC21
KANSL3 PRKCD TMEM33 RAB10 MACROD1 KRT8 PXN PCM1 C19orf53 SNRPA HNRNPC DHX30 YBX1 RARS1 CAPZA1 PSME4 SNRNP70 PRCC TRUB1 PLOD3 XRN1 MED13 ARHGEF6 IMPDH2 TECPR1
INTS14 IDH3A PPIH SCP2 RPL24 MYO15B SART3 AKAP8L EIF4H NIPBL NDUFS1 COPA ARL1 ARGLU1 LYPLA1 EIF4A2 HDAC2 SLIT2 MSN PDHA1 CKB DDX6 SPTAN1 COLGALT1 CSTF1
EPB41L3 TNRC6C MAP2K7 CNOT3 PRDX3 MAP3K7 RPL8 CDK1 DSTN CELF1 TUBGCP3 DNM1 RPL35A KMT2D CTNNA1 RPL19 GFAP DNAJC9 ADAMTSL4 SEC24C DIMT1 POLR3E KHSRP POLR3C CD9
MVB12A CWC15 NUP188 SLC25A11 TIAL1 CHMP2A AFG3L2 CPSF7 GPN1 OTULINL TARDBP P4HB MAP7 CSNK1A1L GARS1 TOPBP1 FLNB KLC1 SNRPD2 DDX41 HNRNPM NUDT21 ACTA2 CDK9 SMC1A
MED24 UPF1 SEPTIN2 HSPA9 TRAP1 TNPO2 RPLP0 DOCK2 CPSF4 ANAPC5 CTNND1 UBE2Q1 COPS7A BLM YIPF1 YWHAE BZW2 DNAH3 ACTG2 PRKACA MED1 RMC1 RPS17 RAB5C SNRPE
PURA DDX3X POLR2L EIF3B RSL1D1 DCTN1 MAP3K14 HDAC1 ATP2A1 MYL4 GNL3L HSP90AB4P COPS3 DOCK1 RPL22 PTK2B TUBB4A CALD1 RPLP1 CLP1 DMD DDX39A TTC9C PLEC ATP1A3
ARRB1 OGDHL HNRNPDL SYK H1-5 ABCD1 ECH1 PGK1 PLS1 EIF2S3 SMG1 SLC25A1 PRKCA LAD1 DDX5 LRRC1 YWHAH ZNF281 MCM2 CHD9 MYH1 PCCB CPT1A COXFA4 EIF3D
PARP1 DYNLL2 PRMT5 LARP1 MED23 SPATS2L PSMA1 MYO1E FLYWCH1 NUP37 FASTKD2 MTHFD2 UTP18 RNPEP MYO9A ARHGEF7 RRP12 OPLAH SSRP1 YLPM1 EIF3C PRRC2C SEC23B SLC25A24 CTPS2
PPA1 RBM27 DFFA WDR77 SKA3 TP53I3 PAFAH1B3 SRSF5 MAPK13 ADNP SNX2 THAP1 SLC25A4 CALM1 SUMO1 IKBIP TNFAIP2 SMARCAD1 DDX17 AFG2B PAK1 ARF4 DGKZ RAB35 PSD4
HEY1 BPNT1 UBXN1 DPM1 PDCD6 ACSL4 SMN2 NSD2 KRT18 NCAPH RPL36A HEATR3 SERBP1 COX5B PAICS PKM GCN1 CCDC22 PRPF8 HSPA1B HAUS7 MAGED1 TAF5L RAC1 ZCCHC10
SLC39A7 SEH1L ACTG1 RPL35 STRAP ARPC5 ACTN2 RABAC1 PSMD14 ERLIN2 DPY30 GNA14 MED26 TLN1 H2AX NDUFS2 SEPTIN9 FERMT1 PPP1CB LCP1 CHCHD3 PGAM5 MON1B MSH3 BCAS2
CCT7 NTPCR LSM14A SRM FMR1 NCAPD2 TUBB6 INTS12 FAR1 NONO CNGA3 C1orf35 ATP5MK RCC2 CAND1 IDH3B POLR1A HSPB1 PHGDH GP1BB RECQL EHMT1 PSMA4 EIF4A1 BAZ1A
UBA5 SCYL2 SUGP2 IK IRAK1 MRPS34 SF3B4 RNGTT RPS12 ATP5MF PDCD10 H4C6 RCOR1 PPP6R3 YARS1 SRSF1 MRPS28 HIRA OXSR1 NBN ZMAT5 XPO5 PCBP2 SPRTN CSNK1A1
UBTF NRG1 KDM1A NUP62 RPS11 PHB1 HNRNPL NEK9 SKP1 NEFM FIS1 EPS15L1 TPT1 PSPC1 PLIN3 ARL2 KRT33B SNRPA1 UBA1 HMGB2 MACROH2A1 SF3A1 MIF STMN1 CTTN
ATP2A2 EPN1 MOGS ALDH18A1 VIM BYSL UBC RPL13 PI4KA ERLIN1 SLIRP RPS3A ANXA7 IQGAP2 NAP1L4 CAPN1 GPN3 KIF5A EIF4G1 XPOT WDR36 CBX3

Link: http://www.ncbi.nlm.nih.gov/gene/7112
